Term: coloboma
Species: Homo sapiens
Database: DISEASES (Jensen lab), knowledge channel; confidence from 1 to 5
Description: An eye disease characterized by missing pieces of tissue in structures that form the eye, such as the iris, retina, choroid or optic disc.
Identifier: DOID:12270
Synonyms: agenesis of macula; COI; coloboma of eye; coloboma of iris, choroid, and retina; colobomas; congenital ocular coloboma
Parent terms: is a Eye Abnormalities
Child terms with annotated genes: Baraitser-Winter syndrome (2); renal coloboma syndrome (1)

Genes annotated directly: confidence 5, MedlinePlus (86):
ABCB6, ACTB, ACTG1, ALDH1A3, ATOH7, BCOR, BMP4, BMP7, C12orf57, CC2D2A, CHD7, CLDN19, CRIM1, CRYAA, CRYBA4, CRYBB2, DHX38, DPYD, ERCC1, ERCC5, FADD, FAM111A, FNBP4, FOXL2, FRAS1,
FREM1, FREM2, FZD5, GDF3, GDF6, GJA1, GRIP1, HCCS, HMGB3, HMX1, IGBP1, KAT6B, KMT2D, LRP2, MAB21L2, MAF, MFRP, NAA10, OTX2, PAX2, PAX6, PDE6D, PIGL, POLR1C, POLR1D,
PORCN, PQBP1, PRSS56, PTCH1, RAB3GAP1, RAB3GAP2, RARB, RAX, RBP4, RPGRIP1L, SALL1, SALL2, SALL4, SCLT1, SEMA3E, SHH, SIX3, SIX6, SMOC1, SOX2, SRD5A3, STRA6, TBC1D20, TBC1D32, TBX22,
TCOF1, TENM3, TFAP2A, TMEM67, TMEM98, TMX3, VAX1, VSX2, YAP1, ZEB2, ZIC2
